Organism: Rattus norvegicus
Source: miEAA, GO Annotations indirect mature

microRNAs (2):
- rno-miR-206-3p
- rno-miR-433-3p

microRNA set: intestinal epithelial cell maturation (GO:0060574)
